negative regulation of DNA metabolic process (GO:0051053)
Mus musculus, miEAA, GO Annotations indirect mature

microRNAs (1):
- mmu-miR-3061-3p
